GOMF_MRF_BINDING
Mus musculus, MSigDB 2026.2.Mm, GO molecular function

MRF binding

Exact source: GO:0043426

Members (8):
- Klf5 (Kruppel-like transcription factor 5)
- Bhlhe41 (basic helix-loop-helix family, member e41)
- Mos (Mos proto-oncogene, serine/threonine kinase)
- Crebbp (CREB binding protein)
- Csrp3 (cysteine and glycine-rich protein 3)
- Kdm1a (lysine (K)-specific demethylase 1A)
- Tsc22d3 (TSC22 domain family, member 3)
- Bhlhe40 (basic helix-loop-helix family, member e40)
